microRNA set: GGCAGGA
Species: Gallus gallus
Database: miEAA, miRBase Seed family mature

microRNAs (1):
gga-miR-1806
